# hsa-miR-154-5p

Organism: Homo sapiens
Source: DIANA-TarBase v9

Targets supported by HITS-CLIP (360):
ZFAND3 GINM1 MADD MAGI1 TMEM205 HIRA GRIN2B ACSL1 ORC4 TM9SF1 ENSG00000260729 DIMT1 ZBTB18 KBTBD2 IPO13 ARL4A CABIN1 VCP ROCK2 PCDHGB7 ENSG00000284772 CBX3 TNRC6B SUPT16H NISCH
GAPVD1 PPP2R2D PRICKLE1 MAP4 MEF2C STAT5B FBXW7 RFC1 SPRTN KPNA4 CCNB1IP1 GPATCH1 SMG5 RLIG1 LRRC4C FLNB SCG2 ENSG00000259371 VPS13B VIM SHC1 EHMT1 RABGAP1L WDR17 NELL2
TENM2 DNAJC6 RBFOX2 ZNF532 ZNF292 LRRC7 KIF21A ENSG00000261147 ZNRF2 SCN2A RNF213 MSI1 KCNH1 DLG1 MAGED2 PLXNA1 ATG2B KLHL21 CSRNP3 ZNF704 LTA4H PAF1 EIF4H CSMD3 CLIP1
ADCY2 ERBB4 UTRN THOC2 ENSG00000254692 BTBD7 CAPZA2 PXDN ENSG00000285542 ESCO1 PAN3 DRG1 MINDY2 RHOT1 SLITRK4 PLAGL2 CHID1 RBIS RTRAF TRIP12 BACH2 TPCN1 SCN1B ZBTB16 ACO1
VPS4B PPFIBP1 TMEM128 CD53 HERC1 ATP9A MED30 ARL6IP5 GRM5 CELSR2 DHX30 SRBD1 ENSG00000282278 LONP2 PDE4D ATP6V1E1 AAMP EPHB1 SSR3 NRXN2 CNTNAP1 PRKCB PPP1R37 SF3B1 PCDHB3
IGF1R COPG1 PCGF5 LRRC8A PPP2R2B PAIP2B PANK3 RRAGD RAB2A C6orf120 KMT2C CARM1 TOX4 MFF PTTG1IP RSPO3 PABPN1 RUFY3 PRELP GPX4 MLXIP ASCC3 MDN1 SLC30A1 TNPO2
ME2 MTUS1 ERP29 VAPA KAT7 HK1 EPHA4 KLHDC3 USP4 UBA1 ANK3 ARID4A LMBRD1 HSPE1-MOB4 RAB10 ARFGAP3 HIF1A PRKDC BCL2L2-PABPN1 SESN3 SOCS5 STYX TMTC4 TF NRXN3
NFATC3 MTM1 NENF LYST TARS1 TNKS LIPA DIDO1 DICER1 BMI1 IVNS1ABP RBM14 TPTEP2-CSNK1E SBF2 HLF PTCHD4 ARHGEF3 ACTR3 CELF6 TMX2-CTNND1 CSNK1E ZNF280B CDK13 PIEZO2 CSDE1
ARMH3 UBE2L3 IGSF22 PAM FRY TMEM170B CRKL DOCK3 FLNA CHTOP SAP130 DCN PLS3 TM9SF4 PPTC7 NOTCH1 AGTPBP1 NEMP1 TMEFF2 TAOK1 FAF2 GSN PROS1 CUL2 CPEB3
RPF2 PBRM1 ENSG00000256500 PTPRZ1 AGO3 ADGRV1 UBE2Q1 SORL1 KHDC4 GLG1 CCDC47 MED13 CTNND1 ZNF680 NUFIP2 SRSF8 TENM4 MAP4K5 HYOU1 TMCC1 NUAK1 LARS1 MAPK3 CTR9 NCAM2
LCORL DLG4 WAC LRRC58 ANP32A PDE3A DLG3 BZW2 SNAP91 OSCP1 CELSR3 CSNK1A1 STX7 DCAF11 MED12 HNRNPA0 ENSG00000289720 GPR158 MOB4 CFL2 RBM15 APBA1 ENSG00000288710 KCNJ6 GCC2
ZMIZ1 PSEN1 SFRP2 LONP1 CHSY1 ENSG00000282218 ELMOD2 DCX SMU1 XPNPEP3 ATP1A3 CPSF6 CDC50A SLC4A10 GRIN2A PCLO USP33 RTCB NKAIN2 ZXDC RTN4 DNAJC21 NUP155 VCPIP1 NETO1
PCDHGA6 SMARCA1 ATP1A1 KMT2A R3HDM2 ATRX STXBP5L TAOK3 RASA2 PGM3 AFF2 PPM1A GPN1 DYNC1H1 EVI5 MACF1 PPP5C FIP1L1 SRSF2 TAF6 PTGES3 CA11 ADGRL3 PRKAG1 QKI
XPO7 CLTC LRRC2 TCERG1 PSMB2 ENSG00000285505 NLGN4Y EXOC3 SRSF7 HCFC2 MMGT1 JADE3 UBXN7 NFYB SF3B3 HINT3 ITCH FNDC3A NCEH1 ZNF536 SPAST CEP290 PPP2R5A TUBB4B GTF2I
DLGAP1 CYBRD1 SRGAP2 ATL2 ENSG00000273025 PIK3C3 ENSG00000281039 CACNB4 SLC26A2 OGT
